# T-cell adult acute lymphocytic leukemia

Organism: Homo sapiens
Source: Alliance of Genome Resources disease annotations
Evidence codes: IEA electronic annotation

An adult acute lymphocytic leukemia occurring in adults and that has material basis in T cells.

Associated genes (2):
- ZEB2 (zinc finger E-box binding homeobox 2): implicated via orthology, IEA based on Zeb2 (Mmu)
- CNTN2 (contactin 2): implicated via orthology, IEA based on Cntn2 (Mmu)

Identifier: DOID:5602
Synonyms: acute adult T-cell leukemia-lymphoma; adult precursor T lymphoblastic leukemia
Parent terms: is a T-cell acute lymphoblastic leukemia; is a adult acute lymphocytic leukemia
